Organism: Homo sapiens
Source: Enrichr library Rummagene signatures
Set type: gene sets mined from supplementary tables of open-access papers
Resource: https://rummagene.com/

Labelled down (478):
AADAT, AANAT, ABCG2, ACKR2, ACP5, ACSL1, ACTN2, ADAM15, ADAMTS9, ADCY4, ADGRA1, ADGRG6, ADGRL2, AFAP1L2, AKIP1, ALDH7A1, ALDOC, ANO4, ANXA1, ANXA4, AP3M1, APBB1, APBB2, APBB3, APOL1,
APOL2, ARHGEF10, ARL6IP4, ARMCX3, ARMCX5-GPRASP2, ASAP3, ASIC2, ASMT, ASTN2, ASZ1, ATF3, ATL2, ATXN7L1, BANF2, BCL2L11, BIRC5, BMAL2, BMP1, BMP2, BRD4, C1QTNF1, C1QTNF9, C1QTNF9B, C8G, CA12,
CACNA1D, CAMK2N1, CAPG, CARHSP1, CBFA2T3, CCDC180, CCDC57, CCDC82, CCL20, CCL5, CCN1, CCNDBP1, CCNH, CCNY, CCT2, CD109, CD209, CD59, CD83, CD99, CDC25B, CDH13, CDK5R1, CEBPB, CFAP97,
CHAT, CIDEC, CLCN3, CLEC7A, CLIC6, CLIP4, CLTB, CNGA1, CNP, CNTNAP5, COL24A1, COX20, CPLANE2, CRB3, CRBN, CREM, CRIM1, CSGALNACT1, CTSF, CXCL1, CXCL2, CXCL3, CYB5D1, CYB5R5, CYTH1,
DAPL1, DCAKD, DGAT2, DHFR, DHFR2, DISC1, DKK3, DLEC1, DLG1, DMAC2, DMD, DNAAF3, DNAH6, DNHD1, DNMT3B, DNPEP, DOCK4, DOK3, DRC12, DYNC1I2, DYNC2H1, E2F6, EDN1, EFNA4, EFNB2,
EGLN2, EGR1, ELOVL5, ENTHD1, EPB41L3, EPHA2, EREG, ESRRB, EYA4, FADS2, FAU, FCAMR, FCGBP, FCN1, FCN2, FOS, FOSB, FSCN2, G2E3, GADD45A, GCK, GDPD5, GEN1, GFAP, GGT1,
GGT2P, GGT3P, GGTLC1, GGTLC2, GGTLC3, GIPC3, GJA4, GLB1L3, GLRX2, GNG4, GPR141, GPR6, GPRASP2, GRB7, GSG1L, GTPBP8, GUCY1A1, H1-2, HGF, HIF1A, HMGA2, HMOX2, HOXB3, HOXB5, HOXC6,
HSPA4L, HTR3A, HYAL1, ID2, IFNGR2, IGF1, IL1A, IL1RN, ITSN2, JUN, KCNAB2, KCNC4, KCNH3, KCTD14, KHDRBS2, KIAA2012, KLF1, KLHL42, KLK6, KRABD3, KRT1, KRT33A, L1CAM, L3MBTL1, LARP7,
LCMT2, LMNA, LOXL1, LPAR1, LPO, LRRC37A, LRRC37A2, LRRC37A3, LRRC37B, LRRFIP2, LRRTM1, LTBP1, LYAR, LYZL6, MAD1L1, MAEL, MAP3K13, MARCHF4, MARCHF9, MATR3, MBNL1, MBOAT2, MBP, MCAM, MCAT,
MDK, MFAP4, MLF2, MMP7, MPP2, MRPL55, MSRA, MTFR1L, MTO1, MTSS1, MUC21, MXD1, MYBPC1, MYH7B, MYLK2, MYO3A, NADK, NAT1, NAT2, NDRG1, NDUFAF5, NEDD9, NEK2, NFIB, NFIC,
NIPAL3, NMNAT1, NOX4, NPC1L1, NQO1, NRG1, NRXN3, NSDHL, NT5C3A, NTM, NTRK3, OCRL, ONECUT1, OR10A2, OR10A5, OR2T29, OR2T4, OR2T5, OR3A1, OR4F16, OR4F21, OR4F29, OR4F3, OR5K1, OR5K2,
OR7A10, OR7A17, OSM, OVOL1, P3H2, P4HA2, PACRG, PACS2, PAX5, PAX8, PCBD1, PCDH18, PDLIM3, PDPN, PES1, PHAF1, PHGDH, PHGR1, PIM3, PITX2, PKNOX2, PLAT, PLAUR, POC1B, POU2F1,
POU5F1, POU5F1B, PQBP1, PRDM2, PRM2, PRRT2, PRSS23, PSD, PSMC2, PTGS2, PTK7, PTMS, PTP4A2, PTPN3, PTPRO, PTX3, QSOX2, RAB1B, RAB1C, RAB36, RAET1E, RAET1G, RAET1L, RAMP2, RAPGEF1,
RASAL2, RBM19, REEP4, RELL1, RGS18, RGS2, RIPOR3, RND1, RND3, RNF167, RNF207, RPS6KA2, RTBDN, RUBCNL, RUFY1, S100A7, S100A7A, S100A7P3, SALL4, SAMD13, SBSN, SCEL, SCML4, SCUBE1, SCUBE2,
SEC16A, SERPINA7, SERPINB3, SERPINB4, SETD4, SFTPD, SH3BGR, SH3GL3, SHOX2, SIGMAR1, SLC12A8, SLC16A11, SLC25A42, SLC25A44, SLC27A5, SLC30A3, SLC39A13, SLC43A3, SLC44A3, SLC50A1, SLC6A1, SLC6A15, SLCO5A1, SMARCD1, SNAI1,
SNX12, SOD2, SORBS2, SOWAHA, SPATA2L, SPATA6L, SPRR2A, SPRR2B, SPRR2D, SPRR2E, SPRR2F, SPRR2G, SPRR4, SPRY1, SRGN, SRRM1, ST3GAL4, STARD7, STIM1, STUB1, SULT4A1, SUPT5H, SUPT7L, SYT3, TACC2,
TAF6, TBC1D14, TBX2, TBX3, TCAIM, TCEANC, TCIRG1, TEAD1, TECPR2, TEDC1, TEX38, TG, TGM3, TM4SF1, TMC2, TMCC1, TMED4, TMEM100, TMEM14B, TMEM14C, TMEM14DP, TMEM14EP, TMEM230, TMEM45A, TMEM68,
TMEM91, TMIGD3, TMPRSS11E, TMPRSS5, TNFAIP2, TNFAIP3, TNFRSF11B, TNNT3, TOLLIP, TPM1, TRAF3IP3, TREM1, TRH, TRIM15, TRIM55, TRIP12, TRPV2, TTC24, TUBB6, UBASH3A, UCK1, UEVLD, UGT2A1, UNC45A, UPK1A,
UPP1, USP4, VDAC2, VGLL3, VPS13A, VPS26C, VSNL1, WDR88, XYLT1, YIF1B, ZC3H12A, ZFHX4, ZFP57, ZFPM1, ZMAT1, ZMIZ1, ZNF124, ZNF136, ZNF185, ZNF385A, ZNF569, ZNF579, ZNF670, ZNF790, ZSCAN5A,
ZSCAN5B, ZSCAN5C, ZSCAN5DP

Gene set: PMC9451570-wjon-13-205-s004.xlsx-down NPC Vs rNPC-GeneSymbol
Study: PMC9451570
